Transcription factor: Atf2 (activating transcription factor 2) (part 2 of 3)
Species: Mus musculus
Database: TFLink, small- and large-scale evidence

Targets, continued:
Gm20379, Gm20390, Gm20449, Gm20458, Gm20517, Gm20521, Gm20715, Gm21738, Gm21969, Gm21970, Gm21974, Gm21981, Gm21992, Gm26920, Gm26938, Gm26965, Gm28041, Gm28043, Gm28044, Gm28308, Gm28557, Gm29427, Gm29609, Gm2a, Gm3604,
Gm37240, Gm42674, Gm42791, Gm42878, Gm43302, Gm43552, Gm43638, Gm4861, Gm49342, Gm49486, Gm5082, Gm5084, Gm5113, Gm527, Gm5444, Gm5447, Gm5464, Gm5475, Gm5617, Gm5627, Gm6793, Gm9903, Gm9958, Gm9961, Gmcl1,
Gmds, Gmeb1, Gmeb2, Gmfg, Gmip, Gmnc, Gmnn, Gmppa, Gmppb, Gna12, Gna13, Gnai2, Gnai3, Gnao1, Gnas, Gnat2, Gnb1, Gnb2, Gnb3, Gne, Gng12, Gng2, Gng7, Gnl2, Gnl3l,
Gnpat, Gnpnat1, Golga1, Golga3, Golga4, Golga5, Golga7, Golgb1, Golim4, Golph3, Golph3l, Golt1b, Gorasp2, Gosr1, Gosr2, Got1, Got2, Gp5, Gpalpp1, Gpam, Gpat3, Gpat4, Gpatch1, Gpatch11, Gpatch2,
Gpatch2l, Gpatch3, Gpatch4, Gpatch8, Gpbar1, Gpbp1, Gpbp1l1, Gpc6, Gpcpd1, Gpd1, Gpd1l, Gphn, Gpkow, Gpn2, Gpn3, Gpr107, Gpr108, Gpr137c, Gpr141, Gpr153, Gpr155, Gpr15lg, Gpr160, Gpr180, Gpr19,
Gpr35, Gpr6, Gpr61, Gpr63, Gpr85, Gpr88, Gprasp1, Gprasp2, Gprasp3, Gprc5a, Gprc5b, Gprin3, Gpsm1, Gpsm2, Gpt2, Gpx1, Gpx4, Gpx6, Gpx8, Gramd1a, Gramd1b, Gramd4, Grb14, Grb2, Grcc10,
Greb1, Grhl1, Gria1, Gria2, Grin1, Grip2, Grk4, Grk5, Grn, Grpel1, Grpel2, Grpr, Grwd1, Gsap, Gsdme, Gse1, Gsg1, Gsk3a, Gsk3b, Gskip, Gsn, Gspt1, Gss, Gsta4, Gstcd,
Gstm1, Gstm2, Gstm3, Gstm5, Gstm7, Gsto1, Gsto2, Gstz1, Gtf2a1, Gtf2a2, Gtf2e1, Gtf2e2, Gtf2f1, Gtf2f2, Gtf2h1, Gtf2h2, Gtf2h3, Gtf2h5, Gtf2i, Gtf2ird1, Gtf2ird2, Gtf3c1, Gtf3c2, Gtf3c3, Gtf3c4,
Gtf3c5, Gtf3c6, Gtpbp1, Gtpbp10, Gtpbp2, Gtpbp3, Gtpbp4, Gtpbp6, Gtpbp8, Gucd1, Guf1, Gulp1, Gusb, Gxylt1, Gys1, Gzf1, H13, H1f2, H1f3, H2ac11, H2ac13, H2ac15, H2ac18, H2ac21, H2ac22,
H2ac23, H2ac25, H2ac4, H2ac6, H2ac7, H2ac8, H2ax, H2az1, H2az2, H2bc18, H2bc22, H2bc4, H2bc7, H3-3a, H3c1, H3c2, H4c1, Habp4, Hace1, Hacl1, Hacl2, Hadh, Hadha, Hadhb, Hagh,
Hal, Harbi1, Hars1, Hars2, Haus1, Haus2, Haus5, Haus6, Hax1, Hbp1, Hbs1l, Hcar1, Hcar2, Hccs, Hcfc1, Hcfc1r1, Hcfc2, Hdac10, Hdac11, Hdac4, Hdac5, Hdac7, Hdac8, Hdc, Hdgf,
Hdgfl2, Hdhd2, Hdhd3, Hdlbp, Hdx, Heatr1, Heatr3, Heatr5a, Heatr5b, Heatr6, Heca, Heg1, Hells, Helq, Helz2, Hemk1, Hemk2, Hepacam2, Herc2, Herc6, Herpud1, Herpud2, Hes1, Hexa, Hexb,
Hexim1, Hexim2, Hgf, Hgh1, Hgs, Hgsnat, Hhat, Hhex, Hibadh, Hibch, Hic2, Hif1a, Hif1an, Higd1a, Higd2a, Hikeshi, Hilpda, Hinfp, Hint2, Hint3, Hip1, Hipk2, Hipk3, Hipk4, Hirip3,
Hist1h2ap, Hivep1, Hivep2, Hjurp, Hlx, Hmbox1, Hmbs, Hmces, Hmcn2, Hmg20a, Hmga2, Hmgb1, Hmgb2, Hmgb3, Hmgcr, Hmgcs1, Hmgxb3, Hmgxb4, Hmmr, Hmox1, Hnrnpa1, Hnrnpa2b1, Hnrnpa3, Hnrnpc, Hnrnpdl,
Hnrnpf, Hnrnph1, Hnrnph2, Hnrnph3, Hnrnpk, Hnrnpl, Hnrnpm, Hnrnpr, Hnrnpu, Hnrnpul1, Hnrnpul2, Homer1, Homer3, Hook2, Hook3, Hoxa1, Hoxa2, Hoxa3, Hoxa5, Hoxa9, Hoxb2, Hoxb3, Hoxb4, Hoxc12, Hoxc13,
Hoxd3, Hoxd4, Hp, Hp1bp3, Hpd, Hpf1, Hps1, Hps4, Hps5, Hps6, Hpx, Hrct1, Hrh1, Hrob, Hs1bp3, Hs2st1, Hs3st2, Hs3st5, Hsbp1, Hscb, Hsd11b1, Hsd17b11, Hsd17b12, Hsd17b13, Hsd17b14,
Hsd17b7, Hsd3b7, Hsf2, Hsf2bp, Hsp90aa1, Hsp90ab1, Hsp90b1, Hspa12a, Hspa13, Hspa14, Hspa4, Hspa5, Hspa8, Hspa9, Hspb1, Hspb2, Hspb3, Hspb6, Hspb7, Hspd1, Hspe1, Hsph1, Htatip2, Htatsf1, Htr6,
Htra1, Htra2, Htra3, Hus1, Huwe1, Hvcn1, Hyal1, Hyal3, Hycc1, Hyls1, Hyou1, Hypk, I0C0044D17Rik, Iars1, Iars2, Iba57, Ibtk, Ica1, Ice1, Ice2, Id1, Ide, Idh1, Idh2, Idh3g,
Idi1, Idnk, Ido2, Ids, Ier2, Ier5, Ifi27, Ifi35, Ifi44l, Ifih1, Ifitm2, Ifitm5, Ifnar1, Ifngr1, Ifngr2, Ifrd1, Ifrd2, Ift122, Ift140, Ift172, Ift20, Ift22, Ift27, Ift38, Ift43,
Ift46, Ift52, Ift56, Ift57, Ift70a1, Ift70b, Ift74, Ift81, Iftap, Igbp1, Igbp1b, Igf1, Igf2bp3, Igf2r, Igfbp4, Igfbp5, Igfbp6, Ighmbp2, Ighv1-67, Igkv3-9, Igsf11, Igsf3, Igsf9, Ik, Ikbkb,
Ikzf5, Il11ra1, Il13ra2, Il17rc, Il1b, Il1r1, Il1rap, Il1rl1, Il1rl2, Il20rb, Il22, Il23a, Il2rb, Il31ra, Il33, Il34, Il3ra, Il4, Il4i1, Il6, Il6ra, Il6st, Ilf2, Ilf3, Ilk,
Immp1l, Immt, Imp4, Impact, Impdh1, Impdh2, Inava, Ing1, Ing2, Ing3, Ing4, Inhba, Inhbc, Inhca, Inip, Inka1, Inka2, Inmt, Ino80, Ino80b, Ino80c, Ino80d, Ino80e, Inpp1, Inpp4a,
Inpp4b, Inpp5a, Inpp5b, Inpp5f, Inpp5k, Ins2, Insc, Insig1, Insig2, Insrr, Ints1, Ints10, Ints12, Ints14, Ints2, Ints3, Ints4, Ints5, Ints6, Ints7, Ints9, Invs, Ip6k1, Ip6k2, Ipo11,
Ipo13, Ipo4, Ipo7, Ippk, Iqgap1, Iqsec1, Irak2, Irak4, Irf1, Irf2, Irf2bp2, Irf2bpl, Irf3, Irf6, Irf8, Irf9, Irgq, Irx3, Irx5, Isca1, Isca2, Iscu, Isg20, Isg20l2, Isl1,
Isl2, Isoc2a, Ist1, Isy1, Isyna1, Itfg2, Itga1, Itga10, Itga2b, Itga5, Itga6, Itgam, Itgav, Itgb1bp1, Itgb3bp, Itgb4, Itgb5, Itih4, Itpa, Itpkb, Itpkc, Itpr1, Itpr3, Itprid2, Itprip,
Itsn1, Ivd, Ivns1abp, Iws1, Jade2, Jagn1, Jak1, Jak3, Jakmip2, Jam2, Jarid2, Jchain, Jdp2, Jmjd1c, Jmy, Josd1, Josd2, Jtb, Jun, Jup, Kalrn, Kansl2, Kansl3, Kars1, Kat14,
Kat2a, Kat2b, Kat5, Kat6a, Kat6b, Kat7, Kat8, Katnal2, Katnb1, Katnbl1, Katnip, Kazald1, Kbtbd12, Kbtbd2, Kbtbd3, Kbtbd4, Kbtbd6, Kbtbd7, Kbtbd8, Kcna10, Kcnab1, Kcnab2, Kcne2, Kcnip2, Kcnip3,
Kcnj14, Kcnj9, Kcnk10, Kcnk2, Kcnmb2, Kcnn4, Kcnu1, Kcp, Kctd10, Kctd16, Kctd17, Kctd2, Kctd5, Kctd7, Kctd9, Kdelr2, Kdelr3, Kdg4, Kdm1a, Kdm2b, Kdm3a, Kdm4b, Kdm4c, Kdm4d, Kdm5a,
Kdm5b, Kdm6a, Kdm6b, Kdm7a, Kdm8, Kdsr, Keap1, Kel, Khdc4, Khk, Khsrp, Kiaa0895, Kif11, Kif13a, Kif14, Kif15, Kif17, Kif18a, Kif20b, Kif21a, Kif26a, Kif2c, Kif5b, Kif5c, Kif6,
Kif9, Kifap3, Kifc5b, Kin, Kirrel1, Klc1, Klc2, Klf11, Klf13, Klf3, Klf7, Klf9, Klhdc10, Klhdc2, Klhdc3, Klhdc4, Klhl11, Klhl12, Klhl17, Klhl18, Klhl20, Klhl23, Klhl24, Klhl28, Klhl9,
Klk8, Klrb1a, Kmt2a, Kmt2b, Kmt2e, Kmt5a, Kmt5b, Kmt5c, Kng2, Knl1, Knstrn, Kntc1, Kpna1, Kpna2, Kpna3, Kpna7, Kpnb1, Kprp, Kptn, Krcc1, Kri1, Krit1, Krr1, Krt12, Krt13,
Krt15, Krt24, Krt25, Krt28, Krt42, Krt7, Krt74, Krt80, Krt82, Krt86, Krtap12-20, Krtap31-3, Krtcap2, Ksr1, Ktn1, Kxd1, Kyat1, L3mbtl2, Lactb2, Lag3, Lama4, Lamb2, Lamb3, Lamp1, Lamp2,
Lamtor1, Lamtor2, Lamtor4, Lancl2, Laptm4a, Laptm4b, Large1, Large2, Larp4, Larp7, Lars1, Lars2, Las1l, Lasp1, Lat2, Lats1, Lats2, Layn, Lbh, Lbhd2, Lce1g, Lce1h, Lce6a, Lclat1, Lcmt1,
Lcmt2, Lcn2, Lcorl, Ldah, Ldb1, Ldb2, Ldb3, Ldha, Ldhd, Ldlr, Ldlrad3, Ldlrad4, Lect2, Lekr1, Lelp1, Lemd1, Lemd2, Leng1, Leng8, Letm1, Letm2, Lfng, Lgals1, Lgals3bp, Lgals9,
Lgalsl, Lgr4, Lgr6, Lhfpl2, Lhx6, Lias, Lifr, Lig4, Limch1, Limd2, Limk1, Limk2, Lims1, Lin37, Lin52, Lin7c, Lingo1, Lipe, Lipn, Lipt1, Litaf, Lix1, Lix1l, Llph, Lman2,
Lmbr1, Lmbr1l, Lmbrd1, Lmbrd2, Lmcd1, Lmf2, Lmln, Lmna, Lmnb2, Lmo2, Lmo7, Lmod1, Lmtk2, Lmtk3, Lnpep, Lnx1, Lnx2, Lonp1, Lonp2, Loricrin, Lox, Loxl1, Loxl3, Loxl4, Lpar6,
Lpcat2, Lpcat3, Lpin2, Lpin3, Lpl, Lpp, Lrba, Lrch1, Lrch4, Lrcol1, Lrfn3, Lrfn4, Lrguk, Lrif1, Lrig1, Lrig2, Lrig3, Lrp2bp, Lrp6, Lrp8, Lrpprc, Lrr1, Lrrc1, Lrrc14, Lrrc14b,
Lrrc15, Lrrc17, Lrrc24, Lrrc27, Lrrc28, Lrrc39, Lrrc3c, Lrrc40, Lrrc41, Lrrc46, Lrrc47, Lrrc49, Lrrc4c, Lrrc51, Lrrc57, Lrrc59, Lrrc61, Lrrc73, Lrrc8a, Lrrc8c, Lrrc8d, Lrrfip1, Lrrfip2, Lrriq3, Lrrk1,
Lrrn4cl, Lrsam1, Lrtm1, Lrtm2, Lrwd1, Lsg1, Lsm12, Lsm14b, Lsm3, Lsm4, Lsm5, Lsm6, Lsm8, Lta4h, Ltbp1, Ltbp2, Ltbr, Ltn1, LTO1, Ltv1, Luc7l, Luc7l2, Luzp1, Ly75, Ly86,
Lyar, Lyrm1, Lyrm4, Lyset, Lysmd1, Lyz2, Lyzl1, Lyzl6, Lztfl1, Lztr1, Lzts1, M6pr, Mab21l3, Mad1l1, Mad2l1, Madd, Maea, Maf, Maf1, Mafb, Maff, Mafg, Mafk, Mageb3, Magi1,
Magoh, Magohb, Magt1, Maip1, Mak16, Malsu1, Malt1, Maml1, Man1b1, Man2a1, Man2b1, Man2c1, Manba, Manbal, Manf, Map10, Map1b, Map1lc3a, Map1s, Map2k1, Map2k4, Map2k7, Map3k10, Map3k14, Map3k3,
Map3k4, Map3k6, Map3k7cl, Map3k8, Map4, Map4k4, Map9, Mapda, Mapk1, Mapk12, Mapk1ip1, Mapk3, Mapk7, Mapk8, Mapk8ip2, Mapk8ip3, Mapk9, Mapkap1, Mapkapk2, Mapkapk3, Mapkapk5, Mapkbp1, Mapre1, Mapre2, Marchf10,
Marchf4, Marchf6, Marchf8, Marcks, Marf1, Mark2, Mars1, Mars2, Maskbp3, Masp1, Mast2, Mast4, Mastl, Mat2b, Matcap1, Matk, Matr3, Mau2, Mavs, Max, Mb21d2, Mbd2, Mbd3, Mbd4, Mbd5,
Mbip, Mbnl1, Mbnl3, Mboat7, Mbtd1, Mbtps1, Mbtps2, Mc2r, Mc5r, Mcam, Mcat, Mcc, Mccc1, Mccc2, Mcee, Mcf2l, Mcm10, Mcm2, Mcm3, Mcm3ap, Mcm4, Mcm7, Mcm8, Mcoln1, Mcph1,
Mcrip2, Mcrs1, Mcts1, Mcts2, Mcur1, Mdfic, Mdh1b, Mdh2, Mdm2, Mdm4, Mdn1, Me2, Me3, Mea1, Meaf6, Mecom, Mecr, Med1, Med13, Med13l, Med14, Med15, Med16, Med17, Med18,
Med20, Med24, Med26, Med27, Med28, Med31, Med4, Med6, Med7, Med8, Med9, Mef2a, Megf8, Meis1, Meis2, Meis3, Men1, Mepce, Mertk, Mesd, Mest, Met, Metap1, Metap1d, Metap2,
Mettl1, Mettl13, Mettl14, Mettl15, Mettl16, Mettl18, Mettl21a, Mettl21c, Mettl22, Mettl25, Mettl25b, Mettl26, Mettl27, Mettl28, Mettl3, Mettl4, Mettl5, Mettl6, Mettl8, Mex3b, Mfap1a, Mfap1b, Mfap3l, Mfap4, Mff,
Mfn1, Mfsd11, Mfsd12, Mga, Mgat1, Mgat4b, Mgat5, Mgme1, Mgmt, Mgp, Mgst1, Mgst2, Mia2, Mia3, Mib1, Mib2, Mical2, Micall1, Micall2, Micos13, Micu1, Micu2, Micu3, Mideas, Midn,
Mief1, Mien1, Mier1, Mif, Miga2, Mims1, Mindy1, Mindy3, Mipep, Mipol1, Mis18a, Mis18bp1, Misfa, Mitd1, Mitf, Mkks, Mkln1, Mknk2, Mkrn2, Mkrn3, Mkx, Mlc1, Mlec, Mlf1, Mlf2,
Mlh1, Mllt11, Mlst8, Mlx, Mlxip, Mmab, Mmachc, Mmadhc, Mmd, Mmel1, Mmp11, Mmp12, Mmp14, Mmp16, Mmp1a, Mmp24, Mms19, Mmut, Mnat1, Mnd1, Mns1, Mnt, Moap1, Mob1a, Mob1b,
Mob4, Mocs1, Mocs3, Mogs, Mon1b, Morc2a, Morf4l1, Morf4l2, Morn4, Mov10, Mpc2, Mpdu1, Mphosph10, Mphosph6, Mphosph8, Mphosph9, Mplkip, Mpnd, Mpp4, Mpped1, Mpst, Mpz, Mrap, Mras, Mre11a,
Mrfap1, Mrgbp, Mrgprf, Mrgprh, Mri1, Mrm1, Mrm3, Mrnip, Mroh2a, Mrpl1, Mrpl10, Mrpl11, Mrpl12, Mrpl13, Mrpl15, Mrpl16, Mrpl17, Mrpl18, Mrpl19, Mrpl2, Mrpl20, Mrpl21, Mrpl23, Mrpl24, Mrpl28,
Mrpl3, Mrpl30, Mrpl32, Mrpl33, Mrpl34, Mrpl35, Mrpl36, Mrpl38, Mrpl39, Mrpl4, Mrpl42, Mrpl43, Mrpl44, Mrpl45, Mrpl46, Mrpl48, Mrpl49, Mrpl50, Mrpl51, Mrpl52, Mrpl53, Mrpl54, Mrpl55, Mrpl9, Mrps10,
Mrps11, Mrps12, Mrps14, Mrps15, Mrps16, Mrps17, Mrps18c, Mrps24, Mrps25, Mrps26, Mrps27, Mrps30, Mrps31, Mrps33, Mrps35, Mrps5, Mrps6, Mrps7, Mrps9, Mrrf, Mrtfa, Mrtfb, Ms4a4c, Ms4a7, Msantd3,
Msh2, Msh3, Msl1, Msl3, Msrb1, Mst1r, Msto1, Mt1, Mt2, Mt4, Mta2, Mtarc1, Mtarc2, Mtch1, Mtch2, Mtcl1, Mterf2, Mterf3, Mterf4, Mtf2, Mtfr2, Mtg1, Mtg2, Mthfd1, Mthfd1l,
Mthfd2l, Mthfsd, Mtif2, Mtln, Mtm1, Mtmr10, Mtmr12, Mtmr14, Mtmr2, Mtmr6, Mtmr7, Mtmr9, Mtnap1, Mtnd1, Mtnd2, Mtnd5, Mtnd6, Mtpap, Mtpn, Mtrex, Mtss2, Mttp, Mturn, Mtus1, Mtx1,
Mtx2, Mul1, Mus81, Mustn1, Mutyh, Mvb12a, Mvd, Mvk, Mvp, Mx2, Mxd1, Mxd4, Mxi1, Mxra7, Mxra8, Mybbp1a, Mybl2, Mybpc3, Myc, Mycbp2, Mycbpap, Myf5, Myf6, Myg1, Myh10,
Myh14, Myh7b, Myl12a, Myl12b, Myl3, Myl4, Myl6, Myl6b, Mylk4, Mynn, Myo15b, Myo19, Myo1b, Myo1c, Myo1g, Myo1h, Myo5a, Myo6, Myo7a, Myo9a, Myocd, Myocos, Myom2, Myorg, Mypop,
Myzap, Mzf1, Mzt2, N4bp1, N4bp2l2, N4bp3, Naa20, Naa25, Naa35, Naa38, Naa40, Naa50, Naa80, Naaa, Nab2, Nabp1, Nabp2, Nacc2, Nadk, Nadsyn1, Nae1, Naf1, Nagk, Naglu, Nagpa,
Nampt, Nanos2, Nanp, Nap1l1, Nap1l4, Napa, Napepld, Napg, Napsa, Nars1, Nars2, Nat10, Nat8f1, Nat8l, Nat9, Natd1, Nav2, Nav3, Naxd, Naxe, Nbea, Nbeal1, Nbeal2, Nbr1, Ncald,
Ncam1, Ncan, Ncapd2, Ncaph, Ncaph2, Ncbp1, Ncbp2, Ncbp2as2, Ncf2, Nck1, Nckap1, Nckap5, Ncln, Ncoa2, Ncoa4, Ncoa6, Ncor2, Ndc80, Ndel1, Ndfip2, Ndor1, Ndrg1, Ndrg4, Ndufa1, Ndufa10,
Ndufa11, Ndufa12, Ndufa13, Ndufa2, Ndufa5, Ndufa9, Ndufab1, Ndufaf1, Ndufaf2, Ndufaf3, Ndufaf4, Ndufaf5, Ndufaf6, Ndufaf7, Ndufb2, Ndufb5, Ndufb6, Ndufb7, Ndufb8, Ndufc2, Ndufs1, Ndufs2, Ndufs3, Ndufs4, Ndufs6,
Ndufs7, Ndufs8, Ndufv1, Neb, Necap1, Necap2, Nectin1, Nectin2, Nectin3, Nedd1, Negr1, Neil1, Nek1, Nek11, Nek3, Nek4, Nek8, Nelfa, Nelfb, Nemp1, Nes, Neurl2, Nexn, Nf1, Nf2,
Nfasc, Nfat5, Nfatc2, Nfatc2ip, Nfatc3, Nfe2l1, Nfe2l2, Nfia, Nfib, Nfic, Nfix, Nfkb2, Nfkbib, Nfkbid, Nfkbiz, Nfs1, Nfx1, Nfxl1, Nfya, Nfyb, Nfyc, Ngdn, Ngef, Ngf, Ngly1,
Nhlrc3, Nhp2, Nhs, Niban2, Niban3, Nid2, Nif3l1, Nifk, Nin, Ninj2, Ninl, Nip7, Nipa2, Nipbl, Nipsnap1, Nipsnap2, Nipsnap3b, Nisch, Nit1, Nkap, Nkapd1, Nkiras1, Nkiras2, Nkrf, Nktr,
Nle1, Nlgn2, Nlk, Nlrc5, Nlrx1, Nmbr, Nmd3, Nme1, Nme6, Nme7, Nmnat2, Nmrk1, Nmt1, Nnat, Nnmt, Noazfp, Nob1, Nobox, Noc4l, Nod1, Nol11, Nol12, Nol4, Nol6, Nol7,
Nol8, Nol9, Nolc1, Nom1, Nomo1, Nop10, Nop14, Nop16, Nop53, Nop56, Nop58, Nopchap1, Nos2, Nosip, Nova1, Noxo1, Npas2, Npb, Npc1, Npc2, Npcd, Npdc1, Npepl1, Npepps, Nphp1,
Nphp4, Nploc4, Npm1, Npm3, Nprl2, Nprl3, Nptxr, Nqo2, Nr1d1, Nr1d2, Nr1h3, Nr2c1, Nr2c2, Nr2c2ap, Nr4a1, Nr4a2, Nr4a3, Nr6a1, Nradd, Nrap, Nras, Nrbp1, Nrdc, Nrde2, Nrip1,
Nrp1, Nrxn1, Nrxn2, Nsa2, Nsd2, Nsd3, Nsfl1c, Nsl1, Nsmce1, Nsmce2, Nsmce3, Nsmce4a, Nsun2, Nsun3, Nsun4, Nsun5, Nsun6, Nsun7, Nt5c, Nt5c2, Nt5c3, Nt5dc3, Ntan1, Nthl1, Ntmt1,
Nub1, Nubp2, Nubpl, Nucb1, Nudc, Nudcd2, Nudcd3, Nudt1, Nudt13, Nudt18, Nudt2, Nudt21, Nudt22, Nudt5, Nudt8, Nudt9, Nuf2, Nufip1, Nufip2, Numb, Numbl, Nup107, Nup133, Nup153, Nup155,
Nup205, Nup214, Nup35, Nup42, Nup43, Nup50, Nup54, Nup58, Nup93, Nupr1, Nupr2, Nutf2, Nvl, Nwd1, Nwd2, Nxf1, Nxpe3, Nxph1, Nxph3, Nxt1, Nxt2, Oacyl, Oard1, Oas2, Oasl1,
Oaz1, Ocel1, Ociad1, Odad1, Odad3, Odad4, Odc1, Odf1, Odf2, Odf2l, Odr4, Oga, Ogdh, Ogfod1, Ogfod2, Ogg1, Ogn, Ogt, Oit3, Olfm5, Olr1, Opa1, Opa3, Oplah, Opn1sw,
Opn3, Optc, Or11g24, Or52m1, Or55b3, Or56b1b, Or5b108, Or6ae1, Or6b6, Or8k17, Or9s13, Orai1, Orai3, Orc1, Orc2, Orc4, Orc5, Orm1, Orm2, Orm3, Ormdl3, Os9, Osbp, Osbpl11, Osbpl2,
Osbpl3, Osbpl6, Osbpl8, Osbpl9, Oscp1, Oser1, Osgep, Osgepl1, Osgin1, Osmr, Ost4, Ostc, Ostf1, Otogl, Otop2, Otub1, Otub2, Otud3, Otud4, Otud5, Otud6b, Otud7a, Otud7b, Otulin, Otulinl,
Otx1, Ovca2, Oxa1l, Oxct1, Oxld1, Oxnad1, Oxsm, Oxsr1, P2rx2, P2rx4, P2rx7, P2ry14, P3h1, P3h3, P4ha2, P4htm, Pa2g4, Pabir1, Pabpn1, Pacc1, Pacrg, Pacrgl, Paf1, Pafah1b1, Pafah1b2,
Pafah1b3, Pafah2, Pag1, Pagr1a, Pagr1b, Pah, Paics, Paip1, Paip2, Paip2b, Pak1ip1, Pak2, Pak3, Pakap, Palb2, Palld, Pals2, Pam, Pan2, Pank1, Pank4, Papola, Pappa2, Pard3, Pard6a,
Pard6b, Parg, Parl, Parn, Parp11, Parp2, Parp6, Parp8, Parp9, Pars2, Parva, Parvb, Parvg, Pask, Pate1, Pate2, Patl1, Pawr, Pax5, Paxbp1, Paxip1, Paxx, Pbdc1, Pbk, Pbld1,
Pbld2, Pbx1, Pbx3, Pbx4, Pcbp1, Pcbp2, Pcbp4, Pcca, Pcdh1, Pcdh18, Pcdhac1, Pcdhb6, Pcf11, Pcgf1, Pcgf2, Pcid2, Pcif1, Pcm1, Pcmt1, Pcmtd1, Pcmtd2, Pcna, Pcnp, Pcnt, Pcnx3,
Pcnx4, Pcolce, Pcolce2, Pcx, Pcyox1, Pcyt1a, Pcyt1b, Pcyt2, Pdap1, Pdcd10, Pdcd11, Pdcd2l, Pdcd4, Pdcd5, Pdcd7, Pdcl3, Pde10a, Pde1a, Pde4a, Pde4b, Pde4c, Pde4d, Pde4dip, Pde5a, Pde6d,
Pde7a, Pde7b, Pdf, Pdgfd, Pdgfra, Pdha1, Pdhb, Pdk2, Pdk4, Pdlim2, Pdp1, Pdp2, Pdrg1, Pds5b, Pdss1, Pdss2, Pdxdc1, Pdxk, Pdzd7, Pdzd8, Pdzrn3, Pea15a, Peak1, Pear1, Pecam1,
Peds1, Peg3, Pelo, Pemt, Pepd, Pepf, Per1, Perm1, Pes1, Pet100, Pet117, Pex1, Pex11a, Pex11b, Pex11g, Pex12, Pex13, Pex16, Pex19, Pex3, Pex5, Pex6, Pfas, Pfdn5, Pfkfb2,
Pfkfb4, Pfkm, Pfkp, Pfn4, Pgam1, Pgap1, Pgap2, Pgap3, Pgbd5, Pgghg, Pglyrp2, Pgp, Pgs1, Phactr1, Phactr4, Phax, Phb1, Phb2, Phc3, Phf1, Phf12, Phf13, Phf14, Phf19, Phf20,
Phf21a, Phf21b, Phf5a, Phf7, Phf8, Phkg1, Phldb1, Phldb2, Phlpp1, Phlpp2, Phospho2, Phtf2, Phxr4, Phyh, Phyhd1, Phykpl, Pi16, Pi4k2a, Pi4kb, Pias4, Pibf1, Picalm, Pick1, Pidd1, Piezo1,
Piezo2, Pigb, Pigc, Pigf, Pigg, Pigh, Pigm, Pign, Pigo, Pigq, Pigt, Pigu, Pigx, Pigz, Pih1d2, Pik3c2a, Pik3c3, Pik3ca, Pik3ip1, Pik3r1, Pik3r2, Pik3r3, Pik3r4, Pikfyve, Pimreg,
Pin4, Pinlyp, Pinx1, Pip4p2, Pip5k1a, Pip5k1c, Pip5kl1, Pisd, Pitpna, Pitpnc1, Pitpnm2, Pja1, Pja2, Pjvk, Pkd1l2, Pkd2, Pkd2l2, Pkdcc, Pkia, Pkig, Pkm, Pkmyt1, Pkn1, Pkn2, Pkn3,
Pknox1, Pkp4, Pla1a, Pla2g12b, Pla2g15, Pla2g2d, Pla2g2e, Pla2g4a, Pla2g6, Plaa, Plaat3, Plaat5, Plac1, Plag1, Plagl2, Plat, Plaur, Plb1, Plbd2, Plcb2, Plcd3, Plcd4, Plce1, Pld1, Pld3,
Plec, Plekha1, Plekha4, Plekha5, Plekhb1, Plekhf2, Plekhh2, Plekhh3, Plekhj1, Plekhm3, Plin1, Plin2, Plin3, Plin4, Plk2, Plk3, Plk4, Pllp, Plod3, Plpp1, Plpp3, Plpp6, Plppr2, Plscr1, Plscr2,
Pltp, Plxdc1, Plxna1, Pm20d1, Pmepa1, Pmm2, Pmp22, Pmpcb, Pms2, Pmvk, Pnisr, Pnkd, Pnkp, Pnn, Pno1, Pnoc, Pnp, Pnpla2, Pnpla3, Pnpla6, Pnpla8, Pnpo, Pnrc1, Pnrc2, Poc1b,
Poc5, Podnl1, Podxl2, Pofut2, Pofut4, Pogz, Polb, Pold1, Pold3, Poldip3, Pole, Pole3, Pole4, Polg, Polg2, Polk, Poll, Poln, Polq, Polr1a, Polr1b, Polr1c, Polr1d, Polr1e, Polr1f,
Polr1g, Polr2a, Polr2e, Polr2f, Polr2g, Polr2h, Polr2i, Polr2j, Polr2k, Polr2m, Polr3a, Polr3b, Polr3c, Polr3d, Polr3e, Polr3f, Polr3gl, Polr3h, Polr3k, Polrmt, Pom121, Pomgnt1, Pomt1, Pon2, Pon3,
Pop1, Pop4, Pop5, Pop7, Popdc2, Por, Pot1a, Pou2f1, Pou6f1, Ppa1, Ppa2, Ppan, Pparg, Ppargc1a, Ppat, Ppcdc, Ppcs, Ppdpf, Ppfia1, Ppfia3, Pphln1, Ppia, Ppid, Ppig, Ppil1,
Ppil2, Ppil3, Ppil4, Ppil6, Ppm1a, Ppm1b, Ppm1d, Ppm1f, Ppm1h, Ppm1k, Ppm1l, Ppme1, Ppox, Ppp1cb, Ppp1cc, Ppp1r12a, Ppp1r12b, Ppp1r12c, Ppp1r13l, Ppp1r15a, Ppp1r15b, Ppp1r16a, Ppp1r2, Ppp1r21, Ppp1r35,
Ppp1r37, Ppp1r3c, Ppp1r3d, Ppp1r3e, Ppp1r3f, Ppp1r42, Ppp1r7, Ppp1r9a, Ppp1r9b, Ppp2ca, Ppp2cb, Ppp2r1a, Ppp2r1b, Ppp2r2a, Ppp2r2d, Ppp2r5a, Ppp2r5b, Ppp2r5c, Ppp2r5d, Ppp2r5e, Ppp3cc, Ppp4c, Ppp4r1, Ppp4r3b, Ppp5c,
Ppp6c, Ppp6r3, Pprc1, Ppt1, Pptc7, Pradc1, Pram1, Prc1, Prcc, Prcp, Prdm1, Prdm10, Prdm11, Prdm15, Prdm4, Prdm9, Prdx1, Prdx2, Prdx5, Prdx6, Preb, Prelid1, Prelid2, Prelid3b, Prelp,
Prep, Prepl, Prex2, Prg4, Prickle2, Prickle3, Prickle4, Prim2, Prkab1, Prkab2, Prkaca, Prkacb, Prkag1, Prkag2, Prkag3, Prkar1a, Prkar1b, Prkar2a, Prkcd, Prkce, Prkci, Prkcsh, Prkcz, Prkd2, Prkdc,
Prkg2, Prkn, Prkra, Prkrip1, Prlr, Prmt3, Prmt5, Prmt7, Prmt9, Prn, Prnp, Prob1, Proca1, Prol1, Prom1, Prorp, Proser1, Proser3, Prpf19, Prpf31, Prpf38a, Prpf38b, Prpf4, Prpf40b, Prpf6,
Prpf8, Prps1l3, Prpsap1, Prr13, Prr14, Prr14l, Prr15l, Prr18, Prr5, Prr5l, Prrc1, Prrc2b, Prrc2c, Prrg2, Prrg4, Prrx2, Prss23, Prss33, Prss35, Prss41, Prss46, Prtg, Prtn3, Prune1, Prx,
Prxl2a, Psapl1, Psat1, Psd, Psen2, Psenen, Psg18, Pskh1, Psma1, Psma2, Psma3, Psma4, Psma5, Psma6, Psma7, Psmb1, Psmb2, Psmb3, Psmb4, Psmb5, Psmb7, Psmc1, Psmc2, Psmc4, Psmc5,
Psmc6, Psmd1, Psmd10, Psmd11, Psmd12, Psmd14, Psmd2, Psmd3, Psmd5, Psmd6, Psmd7, Psmd8, Psmd9, Psme1, Psme2, Psme3, Psme3ip1, Psmf1, Psmg2, Psmg3, Pspc1, Psph, Psrc1, Ptcd1, Ptcd2,
Ptcd3, Ptch1, Ptch2, Ptchd4, Ptdss1, Ptdss2, Pten, Ptgdr2, Ptgds, Ptger1, Ptges, Ptges2, Ptges3, Ptges3l, Ptgfr, Ptgr2, Ptgs1, Ptgs2, Ptk7, Ptma, Ptov1, Ptp4a1, Ptpa, Ptpn12, Ptpn14,
Ptpn23, Ptpn4, Ptpn6, Ptpra, Ptprk, Ptprn, Ptpro, Ptprq, Ptprs, Ptpru, Ptrh1, Ptrh2, Ptrhd1, Pttg1ip2, Ptx3, Pum2, Pum3, Purb, Pus10, Pus7l, Pvalb, Pvr, Pwp1, Pwwp2a, Pwwp2b,
Pwwp3a, Pxdn, Pxk, Pxmp4, Pxn, Pycr1, Pygo2, Pyroxd1, Pyroxd2, Pyurf, Qars1, Qdpr, Qki, Qng1, Qpctl, Qrfp, Qsox1, Qsox2, Qtrt2, R3hcc1l, R3hdm1, R3hdm2, R3hdm4, Rab10, Rab11a,
Rab11fip2, Rab11fip3, Rab11fip5, Rab12, Rab13, Rab18, Rab1a, Rab1b, Rab24, Rab25, Rab27b, Rab28, Rab29, Rab2a, Rab2b, Rab30, Rab32, Rab34, Rab36, Rab3gap2, Rab3ip, Rab40c, Rab4b, Rab5a, Rab5b
